# PMC2742312-1479-7364-3-3-221-S3.PDF-154-CDC2L5 CDK13

Organism: Homo sapiens
Source: Enrichr library Rummagene kinases
Set type: gene sets mined from supplementary tables of open-access papers
Resource: https://rummagene.com/

Genes (25):
URGCP, PPIA, BLVRA, SUGCT, POLD2, OGDH, GCK, CAMK2B, SPDYE4, MPLKIP, PSMA2, YKT6, DBNL, CDK13, INHBA, MRPS24, PURB, DDX56, AEBP1, PGAM2, MRPL32, TMED4, POLM, CCM2, NPC1L1

Study: PMC2742312
